# CD8-positive, alpha-beta T cell lineage commitment

Organism: Mus musculus
Source: Gene Ontology annotations
Aspect: biological process
Evidence codes: IMP mutant phenotype

The process in which an immature T cell becomes committed to becoming a CD8-positive, alpha-beta T cell.

Genes annotated directly (2):
- Bcl2 (B cell leukemia/lymphoma 2): acts upstream of or within, IMP (occurs in spleen; results in commitment to CD8-positive, alpha-beta T cell) PMID:8170972; IMP (occurs in thymus; results in commitment to CD8-positive, alpha-beta T cell) PMID:8170972; IMP (occurs in bone marrow; results in commitment to CD8-positive, alpha-beta T cell) PMID:8170972; IMP (occurs in lymph node; results in commitment to CD8-positive, alpha-beta T cell) PMID:8170972
- Tox (thymocyte selection-associated high mobility group box): involved in, IMP PMID:11850626; IMP PMID:15078895

Identifier: GO:0043375
Synonyms: CD8-positive, alpha-beta T cell fate commitment; CD8-positive, alpha-beta T lymphocyte lineage commitment; CD8-positive, alpha-beta T-cell lineage commitment; CD8-positive, alpha-beta T-lymphocyte lineage commitment
Parent terms: is a alpha-beta T cell lineage commitment; is a CD4-positive or CD8-positive, alpha-beta T cell lineage commitment; part of CD8-positive, alpha-beta T cell differentiation
